# Cloverleaf Skull

Organism: Homo sapiens
Source: Harmonizome dataset DisGeNET Gene-Phenotype Associations
Set type: phenotype
Association: gene-phenotype associations curated from genetic association studies
Measurement: genetic association by data aggregation from genome-wide association and other genetic association studies

Trilobar skull configuration when viewed from the front or behind. (Human Phenotype Ontology, HP_0002676)

Genes (8):
MEGF8, FGFR3, POR, RAB23, WDR35, FGFR2, FGFR1, ERF

Link: https://www.disgenet.org/browser/0/1/0/C1860050
